positive regulation of axonogenesis
Homo sapiens, Harmonizome dataset GO Biological Process Annotations 2023

Any process that activates or increases the frequency, rate or extent of axonogenesis. (Gene Ontology, GO_0050772)

Link: http://amigo.geneontology.org/amigo/term/GO_0050772
Set type: biological process
Association: gene-biological process associations from curated gene annotations
Measurement: association by literature curation

Genes (39):
AMIGO1 BDNF CDKL5 CHODL GOLGA4 ISLR2 L1CAM LIMK1 MACF1 MAP3K13 MAP6 MAPT METRN NGF NRDC NTN1 NTRK2 PLXNA1 PLXNA2 PLXNA3 PLXNA4 PLXNB1 PLXNB2 PLXNB3 PLXNC1
PLXND1 POU4F2 ROBO1 ROBO2 RUFY3 SEMA4D SEMA7A SHTN1 SLIT2 SLITRK1 TIAM1 TIAM2 TWF2 ZFYVE27
